GO term: negative regulation of potassium ion transport
Species: Mus musculus
Database: Gene Ontology annotations
Description: Any process that stops, prevents, or reduces the frequency, rate or extent of the directed movement of potassium ions (K+) into, out of or within a cell, or between cells, by means of some agent such as a transporter or pore.
Identifier: GO:0043267
Synonyms: down regulation of potassium ion transport; down-regulation of potassium ion transport; downregulation of potassium ion transport; negative regulation of K+ transport; negative regulation of potassium transport
Parent terms: is a regulation of potassium ion transport; is a negative regulation of monoatomic ion transport
Regulates: negatively regulates potassium ion transport
Child terms with annotated genes: negative regulation of potassium ion transmembrane transport (25)
Aspect: biological process
Evidence codes: IDA direct assay; IEA electronic annotation; IMP mutant phenotype; ISO sequence orthology

Genes annotated directly (9):
- Atf4 (activating transcription factor 4): involved in, ISO; IEA
- Nos1 (nitric oxide synthase 1, neuronal): acts upstream of or within, IMP (negatively regulates potassium ion transport) PMID:12074580 | involved in, IEA
- Kcna5 (potassium voltage-gated channel, shaker-related subfamily, member 5): acts upstream of or within, IDA PMID:8226976
- Actn2 (actinin alpha 2): involved in, IEA; ISO
- Ptk2b (PTK2 protein tyrosine kinase 2 beta): involved in, IEA; ISO
- Htr2a (5-hydroxytryptamine (serotonin) receptor 2A): involved in, ISO; IEA
- Hcrt (hypocretin): involved in, ISO; IEA
- Nos3 (nitric oxide synthase 3, endothelial cell): acts upstream of or within, IMP (negatively regulates potassium ion transport) PMID:12074580 | involved in, IEA
- Casq2 (calsequestrin 2): involved in, IDA PMID:21063088

Genes annotated directly: involved in, ISO (5):
Akap5, Adcyap1, Plcb4, Vip, Gnaq

Further genes annotated to more specific terms (25):
- Kel (Kell metallo-endopeptidase)
- Kcnab1 (potassium voltage-gated channel, shaker-related subfamily, beta member 1)
- Nedd4l (neural precursor cell expressed, developmentally down-regulated gene 4-like)
- Bin1 (bridging integrator 1)
- Kcnrg (potassium channel regulator)
- Cab39 (calcium binding protein 39)
- Stk39 (serine/threonine kinase 39)
- Mtnr1b (melatonin receptor 1B)
- Ank3 (ankyrin 3, epithelial)
- Rgs4 (regulator of G-protein signaling 4)
- Ptger3 (prostaglandin E receptor 3 (subtype EP3))
- Kcnh2 (potassium voltage-gated channel, subfamily H (eag-related), member 2)
- Kcne2 (potassium voltage-gated channel, Isk-related subfamily, gene 2)
- Cav3 (caveolin 3)
- Snx27 (sorting nexin family member 27)
- Kcne5 (potassium voltage-gated channel subfamily E regulatory subunit 5)
- Kcnq1 (potassium voltage-gated channel, subfamily Q, member 1)
- Kcne3 (potassium voltage-gated channel, Isk-related subfamily, gene 3)
- Nedd4 (neural precursor cell expressed, developmentally down-regulated 4)
- Pten (phosphatase and tensin homolog)
- Cav1 (caveolin 1, caveolae protein)
- Wwp2 (WW domain containing E3 ubiquitin protein ligase 2)
- Kcne1 (potassium voltage-gated channel, Isk-related subfamily, member 1)
- Fxyd2 (FXYD domain-containing ion transport regulator 2)
- Crbn (cereblon)
